# HB25 (AT5G65410) (part 3 of 5)

Organism: Arabidopsis thaliana
Source: AGRIS AtRegNet

DAP-seq targets, PMID 27203113, continued:
AT3G32060, AT1G49500, AT1G03700, AT4G31410, AT1G02480, NRT2.2, RHS13, AT5G41750, AT1G35617, TBL16, RD19, AT2G34120, STS, AT1G21925, ANNAT2, AT2G14700, AT5G35575, AT1G74780, AT4G26470, ATPK7, AT5G23110, AT4G09565, AT2G43470, AT4G16695, AT2G06500,
ATR1, AT1G33170, AT5G03930, AT2G32320, ABCB27, AT5G67245, AT2G14605, AT2G28725, AT1G44770, RD22, AT5G44565, HB6, AT5G07770, AT3G03852, AT2G35637, AT4G15470, AT4G07336, PAI2, APL3, AT2G23720, AT3G22955, AT1G10530, PMT5, ASG1, AT3G15530,
AT2G25310, AT1G36150, AT5G17180, LURP1, AT5G41390, AT1G74088, AT1G22460, AT5G42290, CYP94D1, AGL99, AT4G39840, AT4G20000, GA20OX3, AT5G06490, AT1G35035, NUDT11, PMD2, AT5G28235, LBO1, GDPD3, AT2G21560, AT1G56030, AT5G54350, RTL1, IDH-IV,
AT3G58795, ALDH11A3, HB-3, AT2G34730, AT4G22760, c-NAD-MDH2, AT3G57800, NRPA1, AT5G01300, ARF22, AT3G29774, AT3G43657, CSTF77, TET4, PAB3, AT3G59830, AT5G01881, AT5G49525, WRKY58, MGP, IRX9, AT5G27140, AT5G15265, DAF1, MIA40,
ATBCAT-5, GTE4, AT5G52890, AT2G10990, AT3G21050, AT3G30400, AT4G18940, AVA-P2, AT5G39581, AT2G20595, AT3G55430, AT1G06360, AT3G47580, AT2G05590, AT5G28790, NAM, HB25, AT1G64618, AT3G62730, F8H, RALFL13, AT5G35932, AT4G16748, AT4G35500, AT3G17200,
ATMAP65-6, DEG7, AT2G35310, AT3G58260, AT4G10220, ZPR3, AT3G59130, UGE5, ENODL21, AT3G55550, ARA12, AT1G27030, TBL27, AT1G58460, AT5G28287, GAD2, MPK9, WRKY47, BG1, AT1G35760, AT2G12680, ATBETAFRUCT4, AT1G74510, AT5G51730, AT1G22470,
AT1G21940, AT3G32052, KAB1, AT4G22290, AT3G29120, RCI2B, AT1G30282, AT2G16505, AT5G01430, AT3G01961, AT5G15510, AT3G10720, AT3G28520, GRP16, AT2G16535, AT5G43822, AT1G04200, eIFiso4G2, OST1, WDL1, HB32, AT5G27850, IAA8, AT5G15240, AT1G74330,
AT2G25910, AT1G02770, AT5G39640, AT1G44140, AGL87, AT2G43660, AT5G39865, AT5G05820, AT1G56530, AT3G45955, AT1G73630, AT5G46090, AT4G13180, APT1, AT3G51940, AT2G05753, AT4G05494, TH9, AT5G40450, AT1G60970, AT3G06610, CYP86C2, AT2G14070, LBD32, PUM4,
SAG12, ACR7, AT5G34770, AT2G22070, emb2076, NEK1, PUP11, AT3G44093, CPK15, SCRL24, AT5G25770, BLH5, AT4G17430, AT3G04980, PIRL7, AT5G61970, AT5G48490, NIP1;2, AT5G57040, AT2G43160, AT2G33707, WRKY21, smB, AT3G16080, PFK6,
MIR166d, FQR1, AT5G44250, AT2G10840, UPL1, AT3G50320, AT3G18430, AT5G45230, AT2G05290, AT4G07803, AT2G05330, AT3G23200, MEE15, AT3G61723, AT4G05133, THY-2, AT4G00342, AT4G28840, EIF2 ALPHA, AT4G13370, AT2G25200, AT3G57630, FUT5, AT1G60060, AT1G24938,
RALFL12, AT4G30150, SNOR108, AT3G22850, HB33, MIR156a, AT4G10730, AT1G66310, AT1G29270, FAR1, PROT2, AT1G22900, AT5G44690, AT5G17580, AT4G13580, AT1G47910, AT5G28520, RWP1, AT1G42450, RAV2, GAMT1, AT5G10620, BRU6, AT2G44581, UMAMIT10,
AT2G36500, AT3G51190, NF-YB1, AT5G28300, AT2G05750, CPK29, AT1G75070, AT1G62290, NPH4, AT5G53205, PIN5, AT2G16010, CYP71B37, BGAL12, AT1G35365, CRK34, MYB90, AT3G45460, AT4G16745, CPR1, AT3G43890, AT1G73610, AT1G64590, emb1129, TLP5,
AT5G51900, FUT12, AT1G24000, RR21, AT2G16225, AT2G16900, AT5G54130, RALFL27, AT1G71810, AT3G42660, MIR826a, AT1G14300, AT4G22170, AT1G12250, AT3G28440, PEX11B, AT4G15053, AT1G04330, AT2G19100, FRD3, AT1G08890, AT3G25090, AT4G23350, PPOX, AT4G11175,
AT4G28360, AT1G26720, HAI2, AT3G07570, AT3G24513, CLE40, LINC3, SUC1, AT3G04920, AT1G70220, AT3G42730, AT1G33250, AT3G13270, AT3G11600, ABCI16, AT3G47180, AT5G41505, AT1G50050, AT2G16490, AT5G38190, AT1G14630, AT4G12100, AT5G65470, AT2G36930, AGP27,
AUD1, BAM1, AT5G64735, AT5G34847, AT5G43620, AT5G41401, AT5G12050, AT1G63640, AT5G46870, UMAMIT41, BR6OX2, ARGAH1, UMAMIT11, MIR847, BGLU32, UVR3, AT2G31018, DAR4, AT1G07930, AT3G12010, TOPP6, GDH1, AT5G55440, AT2G04041, AT5G38300,
AT1G12380, AT5G50115, LCD, AT1G51200, GRXS17, AT1G68810, AT2G04800, AT2G04675, HSP70, AT5G10210, EOL1, RABA5E, CDPK9, CYP88A3, AT3G23840, AT3G61960, AT5G26692, AT4G12990, CML38, AT1G76170, AT5G62460, AT1G63430, PAP25, AT2G36580, AT4G37660,
AT5G50830, GH9B5, AT5G18420, HAT1, AT2G16980, GATA1, AT1G20405, AT4G31930, WRI1, SDT, AT1G56300, AT2G43880, AT3G28260, AT2G14510, AT1G77525, AT1G50450, AT2G10650, STOP1, SWEET13, AT3G25940, AT3G04485, AN3, AT3G26930, ADF5, AT4G24480,
AT2G01640, AT1G12620, CYP71A15, PDLP1, AT4G02950, AT1G29120, AT3G42806, JAZ1, AT2G15560, AT3G30885, PLAT3, AT3G24060, DAYSLEEPER, CYCD3;1, AT5G50840, AT5G19950, AT3G12775, AT2G14840, RDR2, M17, AT1G44608, ATK3, EMB1691, AT2G24960, AT5G55960,
ULT2, AT5G03130, APT3, AT1G05170, AT5G48310, AT3G15380, GYRB3, AT3G56230, AT3G59460, AT4G08520, AT5G05130, AT4G22430, AT2G05830, XTH11, RMA1, FaTA, AT3G05860, AT5G56610, AT3G50720, AOC3, emb1441, AT2G03570, AT3G13660, AT1G34510, AT3G11591,
AT1G56640, NSH3, AT2G19796, CYP710A1, AT1G43245, GRXS13, AT2G40680, GILT, AT5G54520, GASA2, CSN6B, AT4G05553, MLO8, ABCG32, GIS2, HB52, AT4G22592, AT3G52510, QQS, AT3G57380, AT3G28960, DGK3, AT3G10815, ARF13, IAA12,
SLAH1, PP2-A4, AT3G29075, AT5G11610, LCR72, AT2G06190, AT3G59730, AT2G17110, AT3G50800, AT3G49305, PK3, AT4G17860, CKI1, AT5G53100, AT1G55700, TRM15, AT2G23755, AT5G37520, AT3G29773, AT1G27090, RLP6, DABB1, AT1G25275, ZFHD1, AT3G46860,
AT3G43270, AT2G46308, AT2G10440, AT3G18050, AT2G17990, AT3G23530, AT5G49770, AT2G38500, AT1G32650, AT3G48180, AT3G29634, AT1G36320, AT4G14290, NIP4;1, ZIP2, AT4G26288, GPAT8, AT4G01920, KNATM, MYB74, AT1G13350, PERK9, AT5G36210, AT5G20050, AT2G18210,
AT1G55430, AZI1, PAP1, AT5G52420, MGH3, TIP1;3, FT, DGAT3, SCL30A, AT3G22104, AT5G09960, RALFL26, AT1G28307, CYP90D1, AT5G24480, EULS3, AT5G13250, AT1G27220, MPK20, AT1G60783, AT5G32925, MYB70, CID13, HB53, AT2G19803,
AT1G76510, PTAC16, ATRX, AAP5, AT1G35513, AT1G73325, AT1G68470, AT2G45403, AT4G02325, AT3G20800, AT1G80470, MIR169e, AT5G07152, AT5G05350, AT1G19200, ADS4, AT4G29654, AT3G63400, AGP14, AT2G05025, AT5G14700, AAP8, RR19, AT5G29562, AT2G47720,
CYP707A4, AT5G47130, ACS8, GUT15, AT3G10190, HVT1, TSM1, MES4, AT4G36230, RGXT1, AT5G60520, ATG18H, AT1G76980, AT4G39720, AT4G03723, AT5G27710, SPL14, AT5G61670, MYB33, AT1G80400, AT1G52100, TBL6, AT1G35980, AT5G49800, AT1G49560,
AT5G38550, CSD2, AT1G10440, AT5G60000, AT5G10010, AT5G36270, MAPKKK20, AT3G56520, KAPP, AT1G66190, AT4G23680, AT3G55020, RBK2, AT4G07950, SCPL51, AT1G27020, AT1G01471, NADK3, AT3G27980, AT5G12420, CRP4, AT3G59680, AT4G12980, scpl44, AT2G05765,
AT1G24420, AT5G49260, OZF2, CRCK3, AT5G14330, AT4G04940, AT4G05140, AT5G06278, AT2G36325, RPT2, AT1G66250, ALDH22A1, AT3G44955, GolS2, AT1G70080, AT1G66430, GrxC5, AT5G35344, AT4G29700, SPH1, AT5G57130, ABCB1, AT3G13403, AT3G12910, AT2G18560,
AT4G29310, AT2G06290, AT1G74150, AT3G49810, ZCF61, AT3G32904, SCRL6, AT5G17280, AT1G67270, AT5G24775, AT4G27620, AT3G52530, AT4G34540, AT2G32275, AT2G36815, CSN5A, MET1, AT3G13260, AT5G24830, AT1G19160, ATG12A, MIR396b, AT4G04316, AT1G72530, AT4G07790,
SOM, AT4G30060, AT3G30727, AT2G28680, AT5G41810, AT5G35470, AT3G21140, KIPK, AT5G49120, AT3G07380, DAD2, AT3G24450, bZIP48, AT2G42390, BZIP60, LCR12, AT1G13990, XTH4, AT5G35207, AT5G60190, LUG, CHR4, NF-YB2, AT5G44730, CEP3,
AT2G11690, MYB56, AT5G28773, AT4G35400, DIM1A, AT1G32730, AT5G44940, AT5G15175, AT5G51950, AT2G28710, AT3G60760, DCP2, AT3G15800, AT4G07540, AT1G22510, AT2G34670, AT5G32690, AT2G11135, AT3G14880, AT4G22060, PHYLLO, ACA9, AT1G66850, WES1, RWA1,
EMB2771, AT1G77330, HSFA7A, AT1G12100, AT4G18930, AT1G69580, EMB3123, LSU1, SIP1, BG5, AT3G07310, MYB31, AT4G22800, SWEET3, CRU2, AT4G14990, AT1G31983, CYP79B2, AT1G08592, AT1G54890, AT1G21520, AT2G01460, AT3G43330, EXPA23, AT3G42940,
AtRZ-1c, AT3G05935, AT3G21680, ACS10, AT3G54570, AT5G44562, APD1, AT2G11670, SPP1, AT1G02550, HEMA1, AT1G30795, NDPK3, CALS1, AT4G35080, RMI1, AT4G16850, WRKY2, AT4G00070, AT5G44900, SERAT2;2, AT1G40093, TON1A, AT2G40440, AT5G28210,
AT1G44382, AT4G16220, AT2G10921, RTFL18, AT3G29000, AL3, AT2G39520, AT2G34010, MEE38, AT2G13350, BRH1, AT5G37930, BZS1, AT4G02490, IGPD, FUR1, AOP3, AT5G30380, AT4G04390, AT1G68360, RPA70C, CSLB03, AT2G09890, AT1G79070, AT5G35250,
HRS1, AT5G54200, EBF2, SDG4, AT1G52700, AT4G30490, AT4G09450, AT3G02290, COPT2, SDG21, AT1G01305, RLP55, AT1G40078, SRP2, AT1G27850, GLTP2, AT1G47730, AT1G66100, MPL1, AT2G32020, AT4G35240, AT4G05550, DOGT1, ATML1, AT1G54980,
DIS1, AT4G03732, AT1G60110, CPN60A, AT2G26360, AT3G28900, AT1G19560, RGP1, AT3G30852, PI-4KBETA1, AT4G07935, AT4G05502, TCP12, AT2G10265, PBS3, SK11, AT5G29629, MPK19, AT5G44568, AT1G72180, ABCC14, AT2G23270, NAC044, FER1, AT3G11760,
GolS4, GAUT15, AT1G32670, AT4G21745, AT2G17830, LCR27, AT1G51538, PSBY, RR10, HSFC1, AT4G37440, NAC089, E13L3, AT3G23760, AT5G41380, AT5G40040, PIPK10, AT5G35580, HB-8, AT5G11130, AT4G08485, CSLD6, AT2G04795, AT5G37560, AT2G13175,
AT5G27230, MRPL11, AGL55, AT1G46336, WRKY41, AT3G30150, LAC1, AT3G26240, AT5G06790, scpl6, TMKL1, VIM3, AT3G23320, AT1G14190, CKL13, AT3G29140, AT2G12780, AT2G04840, CYP76C1, AT1G33760, AT2G12400, HB27, TBL15, AT4G14661, AT1G67900,
AT4G03540, TS1, AT1G44940, ACP3, AT5G62290, AT1G54775, AT1G47783, AT1G69550, AT1G48780, AT1G47595, EMB2279, AT1G31130, AT3G42140, SS3, RABB1a, AT2G05150, AT2G11950, BAP1, GGH3, CYP705A5, AT2G42460, scpl10, AT5G57126, AT3G19002, AT5G36160,
AT5G17470, ABCB23, AT4G32820, AT1G51910, ARF1, AT5G43920, WRKY61, AT5G39240, PUB45, AT3G23970, DEG16, AT3G10460, AT1G27540, CYP82C4, AT2G07155, AT3G06210, AT1G52130, AT4G11210, ARF11, AT5G55560, AT1G11220, AT5G58530, AT3G12460, AT5G61490, AT1G37045,
EXPB4, AT1G34520, AT1G54070, AAP1, NRPD1A, CHAL, AT1G59920, emb1507, AT4G23740, AT3G42910, AT1G54985, AT5G36990, AT4G27660, AT5G44417, GPAT2, RKL1, AT5G35910, LIF2, AT2G16955, AT1G44020, SDG16, WOX11, AT4G34500, AT5G02170, AT3G19690,
AXR3, AT3G33004, LTP6, AT4G09649, BZIP25, AT2G02498, AT5G01750, PRAF1, HAL3A, GRF2, KCS5, AT1G11655, AT4G07521, AT1G42310, AT1G25400, AT4G15563, AT5G35336, AT1G19460, DIN11, VIM2, AT4G21500, AT1G10586, AT3G52800, ROD1, LCR39,
AT3G51690, AT5G38790, AT4G08800, AT3G21970, AT1G27530, AT3G28530, RABC2A, AT5G42760, AT5G48830, CYP51G1, AT1G65875, ATCSA-1, AT4G11290, AT1G29320, AT5G17130, AT4G19645, AT3G05165, AT5G32975, GDU6, CDC20.2, AT2G45340, AT1G77100, AT4G09170, AT3G54410, AT1G49980,
AT1G76405, SCRL26, AT5G44590, AT2G27870, PUB19, AT5G37920, P4H5, GH9B6, SCRL23, AT3G02250, AT3G49490, AT4G10955, AT2G15100, 5PTASE11, AT1G19900, SPS1F, ZEU1, AT1G35500, AT5G05140, AT2G30220, AT3G48550, AT3G43146, FUT4, AT5G26070, AT3G54000,
CDC5, LGT8, AT3G32391, AT1G69523, NPR3, NAC001, AT3G05410, AR781, MC8, AT5G37650, AT1G56120, NAC075, AT1G67148, PHT1;2, AT4G30680, GDU1, AT5G51560, AT3G42440, AT4G13100, AT5G30495, AT3G61290, AT3G27110, AT4G15460, AT1G33070, EMB1895,
AT4G03740, AT5G23900, AT2G04033, AT5G55070, WNK9, AT5G11570, AT1G31110, AT1G14950, AT5G18245, CYC3B, AT5G11560, BGLU1, AT5G28285, AT5G25850, CLE16, PTL, AT1G34590, ACR8, AT5G06280, ROT4, MYB116, VTC5, AT5G06730, AT2G12890, AT1G60310,
AT1G48670, AT2G13710, IAA33, AT3G58880, AT1G67240, AT4G37030, SCRL19, AT4G01280, AT5G49320, QUL2, AT2G35140, AT1G78095, AT2G09388, AT1G77190, RL6, AT1G68260, OBP2, AT1G26911, AT1G74680, AT2G42180, AT1G71950, AT5G28672, AT1G23560, AT4G06639, AT1G09486,
AT1G77780, UMAMIT4, AT5G61835, AT1G03730, ZFP6, AT3G42935, ckl8, AT4G07475, AT2G10030, CSLC12, CYP71B18, AT3G61690, AT3G25880, AT3G62180, AT5G05280, AT1G35461, RLK, PHB3, AT4G07931, AT4G17420, AT3G05470, AT5G23989, AT5G47710, AT2G06780, emb2444,
AT4G13780, AT3G25715, AT2G41410, AT2G21655, AT5G19015, AT3G19530, PAP2, AT2G26600, AT2G14710, UGE3, SDR1, AT4G34950, AT3G19035, NUDT18, CLC-A, AT1G37000, AT1G61260, AT2G13146, AT1G50100, AT5G43830, OXS2, HB-7, LYK4, AT4G07940, AT4G22120,
AT4G33960, AT2G36630, AT5G15995, AT1G12672, MIPS1, AT2G25370, AT1G61060, KU70, AT2G44030, AT5G65900, AT3G17850, AT3G61170, AT3G27965, AT1G75810, UGT73C2, AT1G34440, AT1G14225, AT5G48800, AT5G46105, MIR172e, BGLU3, PAB2, AT5G42680, AT1G31875, AT1G52420,
AT5G38000, WRKY3, AT4G08530, IDL4, AT4G37810, AT1G68872, AT3G42410, AT3G49030, AT2G29340, AT5G10800, AT4G29640, AtLEA4-1, AT1G18060, MIR157c, AT3G58193, AT1G72070, RECQL2, AT3G17100, AT5G10970, AT3G23020, AT5G42410, CPK16, AT3G02100, AT4G03120, TPR1,
AT2G27130, AT4G15730, AT2G31930, CAM5, AT4G16550, MYB58, AT1G11125, MPK14, AT3G30122, AT2G10930, AT3G42390, GLR1.4, TRY, AT3G05220, bZIP1, AT4G22900, LNG1, AT2G20010, NRT1.1, AT1G43781, AT2G18938, AT2G24750, AT2G17610, CLPP4, AT2G13705,
LEP, AT3G44713, AT3G43352, AT1G51840, BGLU16, UBC13, AT3G44590, AT5G53140, SNL4, AT1G48870, FBH3, AT2G21570, AT1G43820, CYP71A16, AT1G64880, ETR2, AT2G05640, MAKR2, NET1B, ALY1, AT3G29830, AT4G23080, ATCHR12, AT3G28321, AT5G23640,
UGT75B2, AT3G19030, AT4G05430, AT3G28250, AT1G06500, AT1G70790, AT3G12730, AT1G62320, UNE11, USPL1, MGT2, CYCA1;1, ELIP1, MYB104, AT3G57958, AT5G38960, AT5G12070, PAO2, AT3G13690, AT4G01910, AT1G56380, GSTU8, AGL17, TAP46, MIR160c,
MYB3, AT4G22250, FAF4, WUS, PDIL1-6, AT3G46080, AT2G31690, GSA2, emb2734, AT1G68570, AOP2, AT4G34800, EMB2820, AT2G16730, RIN13, AT5G48050, AT5G44410, CYP714A1, AT2G02840, Cand1, AT3G29431, LCR3, AT1G35740, AT4G24025, AGL88,
UNE12, EXO70H8, AT1G42700, AGP30, RPL3B, AT4G24310, CYP724A1, AT1G27660, AT2G45434, LTP5, ENT6, AT1G48625, RALF1, AT4G21216, AT3G31960, AT5G21950, AT5G05090, AT5G28700, HEMG2, AT3G52605, ADF3, AT1G31050, AT1G10538, AT5G04310, AT4G33985,
MLO6, ACS7, SEH, CIPK1, AT2G26865, AT1G29530, AT5G10580, bZIP4, AT3G32164, AT3G13950, AT1G31660, AT3G29734, AT3G62499, SCL8, AT5G63930, APRR4, APC4, AS2, BGLU6, AT3G18560, AT5G38705, AT2G32130, TMO6, AT2G19150, SEX4,
AT3G30705, ICE1, AT4G06548, GIP1, DML2, AT1G20691, AT1G66110, GFAT, AT3G29300, AT1G12320, AT4G10030, SPS2, AT5G51790, AT3G25970, ADT4, AT1G01320, TOE3, AT3G30743, AT1G20967, AT1G09050, AT2G40390, AT3G54080, NPR1, AT1G36395, AGD2,
AT1G43020, AT1G50870, AT4G06632, AT3G17480, AT1G74820, emb1273, AT5G63990, AT5G46190, AT1G04660, AT1G06510, CNGC8, AT5G04267, SUP, PP5.2, TRM23, AT1G52211, AT5G46000, LCR73, AGL33, CLE4, AT4G11450, AT5G40970, AT3G55940, AT4G33120, AT4G25386,
GAI, AT3G32240, AT2G03821, AT2G10760, AT3G43740, CIP4.1, AT4G08275, CDKB1;2, PFA-DSP2, IAA18, AT5G41830, AT5G58900, MES1, cICDH, AT3G29720, AT2G12462, AT3G21710, AT3G01940, AT2G46550, ABCG1, AT2G04400, TIC55-II, AT5G10020, AT4G11860, LQY1,
AT5G65320, CYCB1;4, AT1G19320, LCR69, VMA10, BXL2, RWA2, AT1G20690, CYP708A2, AT2G33280, GUS1, AT5G37072, AT4G15070, AT5G53592, AT3G63090, AT5G14770, AT5G13660, AT3G44940, AT2G10223, AT5G56840, EXPA7, AT5G44582, AT4G08330, CSY3, SEC1B,
AGP41, AT2G43860, AT1G76110, AT2G16905, BEE1, AT3G16670, AT4G35910, TLP11, AT2G38510, AT3G12840, AT5G54790, CYP710A3, FIO1, AT2G14270, AT2G10590, ALY2, AT2G30300, AGO3, AT2G27229, AT1G33790, AT1G05930, SCPL27, AT-HSFA5, AT4G22450, AT3G05230,
MYB84, PGSIP4, PRA1.H, AT5G34854, AT3G11310, CYP81F4, HB51, CAD6, AT1G71910, AT3G11850, AT5G19350, bZIP43, AT1G31040, AT4G11000, GATA13, AT2G10237, AT1G11120, AT3G45242, AT3G30214, AT4G05585, AT2G31110, COPT1, CYP718, AT5G29015, AT2G30810,
CPK1, AT1G42190, AT5G46320, AT3G53040, AT1G21960, NIG, AT1G30972, AT4G31630, ArRABA1h, CLE44, AT2G19390, AT1G49730, BEL1, AT3G52003, AT1G76670, AT3G28830, AT3G27999, PS1, AT1G04360, AT4G33660, AT4G09850, SRF6, GASA1, SUC5, AT4G04760,
AT3G30730, PP2-A13, HSP17.4, AFP1, AT1G53010, CYP71B8, AT2G23700, CAD5, AT2G23950, MYBC1, AT5G32440, LBD8, AT4G29620, AT5G47310, CRR4, iqd32, AT1G22410, AT5G19165, AT3G29255, NAP1;3, ATG8H, IDL2, ZFP4, MYB45, AT3G07830,
AT3G15900, MES13, AT5G17360, ZW18, PAP6, CLH2, DRM2, AT4G13285, AT3G26134, PGL1, AT1G71200, AT5G49870, AT3G29205, IGMT3, AT5G39920, AT1G64140, ABO3, GRP-3, CKX3, AT1G25260, AT1G44830, GATA3, SQP1, UMAMIT45, PYL6,
AT5G44578, CYCD3;3, AT3G18460, SNF7.1, ZAT, TMAC2, AT3G42870, AT1G22010, AT1G36260, AT5G04020, AT4G03530, CES, AT5G47550, AT3G02010, AT5G51490, AT3G13160, AT4G04077, AT1G48195, MYB12, AT5G59050, SNZ, PBP1, AT3G44326, AT2G24040, AT3G48209,
AT3G43820, AT2G40230, MIR169g, AT5G15680, AT1G10120, AT1G21060, AT5G62950, PLT1, AGL66, OLEO4, LRP1, EC1.5, AT4G07332, AT5G57010, AT3G31915, AT1G53366, AT5G08360, AT3G25182, AT5G33395, AT1G52550, PER64, AT5G27603, AT1G34042, AT2G04035, PIN1,
NST-K1, AT3G42794, AT2G36560, EDF3, AT2G06985, ROC7, AT5G55050, APR3, AT3G13594, AT1G69140, RAP2.4, FAD6, GLDP1, AT5G48060, AT1G30935, AT1G06050, AT3G43425, WRKY10, AT5G48465, RIK, AT1G27671, AT3G47170, AT2G32730, AT2G26050, GulLO2,
AT1G77260, AT4G20190, AT2G07470, AT4G03135, G6PD5, AT4G33890, AT2G45870, STP1, CHX17, APS4, BZIP9, AT1G62530, GRF6, AT4G11310, AT5G18840, AT1G16500, AT5G40570, AT4G30072, AT5G28262, AT3G23930, AT1G70030, AT4G06674, AT1G64910, AT1G07650, AT4G10370,
AT3G50730, GPT1, ACT7, UMAMIT17, AT4G06644, PIE1, AT2G37520, AT2G34700, BETA-TIP, AT3G23550, AT2G02880, AT2G37195, RD21B, DA1, AT1G66880, iqd15, SR1, AT2G02700, AT1G26795, AT1G16510, AT2G47485, CCX4, XCP2, AT2G32905, EDA40,
FAF1, AT1G29720, AT1G35990, PUB22, AT3G29105, AT1G38185, FLS2, AT3G06130, AGP22, PGSIP3, AT2G10537, AT5G02220, AT2G33855, AT1G64150, AT5G28820, FH8, AT2G03930, WRKY64, AT4G04985, AT3G44215, AT2G28940, AT1G34240, AT5G13140, AT4G12617, AT3G26147,
MMP, COI1, AT1G40083, MAG1, AT3G53930, AT4G08078, MES10, SOT7, AIL6, AT1G08180, PKp3, AT1G06980, AT2G20100, AT1G33600, AT1G26330, AT4G04313, WNK2, BAP2, AT4G26650, AT4G04393, EXT13, GH9B14, AT2G10720, AT2G28401, AT5G60615,
AT5G28980, AT4G30460, AT1G45207, AT3G60980, AT2G10602, SAMDC, HIPP22, AT5G05320, SQE2, PHYC, AT1G48990, AT1G04910, AT3G48510, IPT2, AT3G58877, AT3G22142, AT3G25716, AT2G24560, AT1G01150, AT5G66950, CRU3, AT5G43455, AT4G09647, LCR38, AT1G49000,
AT1G02270, AT1G73740, AT1G78720, AT3G23255, FNR1, AT4G35070, GLR2.3, ACS2, AT4G16490, AT1G31550, AT5G19730, AT5G07860, AT1G77770, AT1G64142, AT3G18282, AT5G16170, AT1G21830, AT2G20670, PAR2, AAPT2, AT2G13590, AT5G13500, AT5G36300, LPPepsilon1, FBL17,
AT1G50970, sks5, ATGA2OX1, AT2G04034, AT5G26720, UNE2, AT3G31365, AT5G14130, AGL31, TRM12, VCL1, PAF1, AT1G65830, AT4G12490, AHG1, AT5G38192, AT4G21700, AT2G20110, CYP702A2, AT5G07030, GLL22, AT2G13910, AT1G76590, AT4G33850, AT4G12545,
AT1G65541, AT1G08230, AT1G59835, AT1G61270, AT4G22740, AT3G29170, AT5G33000, AT5G24206, AT4G24652, BSMT1, AT2G17940, HERK1, AT4G02140, LCR1, AT1G60010, AT2G37950, ATO, CKS, AT1G52942, CAT2, AT4G23030, AT1G31440, AT3G07840, AT1G03022, AT3G61118,
AT4G22460, AT5G41765, AT3G32917, AT4G16260, AT5G37351, ORP4A, AT5G27944, AT5G48655, AT5G59055, AT2G02190, AT2G41178, AT2G05740, AT3G06090, AT2G21110, AT3G30418, LCR76, AT5G24240, CHR5, AT5G27690, UFO, CCR4, AT3G50020, MYB99, AT2G28390, AT2G35470,
AT4G32530, AT1G36020, AT1G71110, AT2G19582, AT4G09630, AT1G04480, WOX2, CAM1, AT4G07324, AIG2, AT4G19239, ASML2, AT2G10120, PTM, AT5G01740, ALB1, HVA22H, DCI1, AT5G37950, AT3G01705, MYB108, AT2G21465, PGL34, AT4G26180, AT4G18590,
AT1G44150, SPX4, AT3G60150, AT1G52070, RK1, AT5G28141, AT1G36380, MCT2, AT2G27375, AT3G49450, AT5G60370, AT4G01960, MLO2, AT3G26539, COBL7, AT2G14590, AT1G70380, AT1G33300, TPS02, AT4G04260, AT1G66020, AT1G71900, AT1G49938, NHL2, AT1G53345,
AT5G28600, NIP2, AT3G05990, BRCA2(IV), GA3, FU, TPC1, AT1G52990, MYB57, AT1G40074, AT5G67490, AT3G60700, AT5G59670, LURE1.1, ACI1, AT1G26240, AT5G28070, AT3G05810, PERK11, AUG2, AT3G02242, TIF3C2, MEE57, AT3G15115, AT2G28080,
AKR4C8, mtLPD1, RD2, AT5G42850, BG3, AT1G19380, AT4G08263, IAMT1, AT1G44810, AT4G05620, LACS1, AT1G22550, AT5G08139, AT1G29250, AT1G61830, ELP1, AT2G03750, AT2G30930, AT1G11670, AT5G24460, AT3G06760, AT5G10278, AT3G24517, AT5G52272, AT4G03920,
PDLP7, TCL2, AT5G07800, AT5G32522, PUB29, PLDGAMMA2, AT5G28892, AT4G13990, AT2G14630, AT4G36430, AT4G14780, AT3G58000, AT4G12432, mMDH2, AT1G30790, SUC6, CRK3, AT1G77800, RER1B, AT5G09345, HVA22C, AT3G49720, AT4G32378, AT3G03580, AT5G26700,
CRF3, AT4G16380, AT1G05615, HA3, AT5G28463, AT2G25970, AAE12, AT4G32272, AT3G16555, AT4G22214, AT2G29452, AT1G34680, TCP16, AT1G68820, AT3G51950, AGG3, MIR822, AT1G37090, ASP4, AT1G36970, AT1G74870, AT3G53810, AT1G52696, PEN1, AT2G25409,
DML1, LCR84, AT5G24070, AT3G12850, AT3G17060, AT3G43722, AT1G54410, OFP7, WIP3, AT1G07700, LTP3, AT4G14720, ARI11, AT5G38080, ESR1, AT5G56040, MIR166f, AT2G29995, AT5G51010, AT4G37830, CINV2, AT5G29380, AT3G26800, AT5G02830, BPM6,
AT2G04760, JMJ14, AT2G34315, AT5G45780, TCP10, AT5G05250, AT1G48640, AT3G17830, NSH5, AT2G20170, TPS11, AT4G25030, AT4G32950, AT1G36710, PUM10, AT4G24780, AT3G57070, LCR14, EXO, AT1G36490, TPPD, AT3G44380, GAS41, PNC2, AT5G62360,
AT1G13880, AT2G36680, AT1G34110, GSTU21, AT1G51290, AT2G14247, AT1G70420, AT5G37875, KUP10, AT5G03400, AT5G49280, AT3G46390, GRF9, AT3G46770, AT2G21010, AT3G62570, AT1G35120, YUC11, AT2G10460, AT3G26910, AT4G34220, AT4G23590, AT5G52770, RPF1, IDD7,
HA2, bZIP3, ARSK1, AT1G17410, LTI78, PME3, AT1G45545, AT1G08440, AT1G19170, AT1G13130, HMGB5, GDU3, AT1G45760, AT1G19110, AT5G38096, AT5G53420, AT2G37035, AT1G36140, AT2G05690, AT5G26330, AT2G10605, AT4G39760, AT3G50651, FT1, CLE8,
AT2G43870, HK1, BIP1, AT4G03380, AT1G35435, AT2G45290, TLP2, EBS, AT3G43402, BAT5, CAX7, LOX2, AT3G43850, AT3G33528, AT3G45620, AT2G25780, AT2G13623, AT3G53190, AT5G63710, AT2G06400, AT3G43726, AT5G47900, EXPA5, UBP23, AT1G47610,
AT1G32810, AT4G03710, AT2G38410, AT1G15010, AT5G67540, AT2G04490, AT5G02930, CBF1, BCAT4, AT5G49334, AT2G39518, AT5G04440, AT3G42155, AT4G19780, AGP20, AT5G46220, IPP1, AT1G49310, AT3G30345, PLIM2c, AT5G28150, AT5G52650, AT2G04190, AT4G19450, AT1G75870,
AT1G13607, ATNTT2, AT5G26300, AT3G25795, LCR35, AT4G10520, EDA16, AT5G10504, PTR5, AT1G61670, TOM3, PEL1, PEX6, MUG3, CLV1, AT1G72590, ABCG21, AT1G36130, AT4G17100, AT5G12940, AT3G53670, GTG1, AT1G54050, AT4G32240, AT5G66817,
AT1G05291, AT5G50410, AT3G12760, AT1G76810, AT3G32980, PHT1;1, MIR869, AT4G26480, AT3G01860, BAM3, AT4G13455, AT1G64190, AT5G32630, AT4G13060, TRM22, FIB2, RVE2, CNX1, AT5G33806, AT1G54905, AT2G06912, AT3G45030, AT5G50740, ENODL19, AT1G62055,
SCAMP4, SFH3, LAX2, ARR9, CYP71, AT4G18395, AT1G28080, PLL2, AT3G51210, EDR2, AT1G58280, AT3G43583, AT1G58602, SOS3, UMAMIT3, AT2G12660, FER, AT3G55665, DPB, AT1G21480, AT3G17110, AT2G04047, AT1G28180, AT2G02690, RTFL7,
AT3G03420, AT2G38970, HVA22A, ASL5, NdhS, AT3G30716, AT2G40530, AT5G23970, EDA6, AT5G45660, CLO4, AT5G11780, AT5G28715, AT1G64700, AT1G47395, AT4G10865, ZF2, SMT2, AT2G12557, AT3G11130, BRCC36A, AGL78, AT2G28090, AT2G13150, AT1G34315,
ABF1, NAC090, AT3G51400, AT5G53730, AT1G70960, AT5G37980, AT3G30835, AT1G61353, AT3G22730, AT3G29771, AT4G04270, AT3G46370, AT5G37690, CCR3, AT1G78200, GATL3, EDS16, ECA3, GGT2, AT1G64830, AT4G15040, AT2G19380, AT1G63510, FEZ, AT5G02480,
AT3G45248, AT2G33550, BSK5, PUM20, LSM6A, AT2G06285, AT5G42232, AT1G42590, AT2G28780, ABCB4, TBL38, AT1G31520, DNF, RLP2, PG1, AT1G02350, AT5G53740, AT1G18280, AT4G07662, HESO1, HAT14, AT1G19310, AT3G24260, AT2G32360, RP1,
ABCG18, NF-YA7, AT2G13300, AT3G26870, AT3G01202, KDTA, AT1G56720, AT4G03566, SESA3, AT1G32700, BT3, AT5G02640, AT3G50210, XTH24, CYP91A2, AT3G44117, AT5G23160, KAN, PPDK, AT2G38090, AT1G45231, AT2G23440, NPG1, AT3G09380, TBL10,
AT3G16020, AT3G21620, AIR3, AT5G24915, TPS03, AT2G45180, AT4G10500, AT2G28310, AT5G58680, AT4G00610, AT1G44790, AT4G08860, PFN2, AT2G10110, CIP7, CLE6, AT1G72580, HRD, KCO5, AT1G52330, RTFL1, BCAT3, AT5G01200, AT1G22250, AT3G47590,
TBL14, AT2G06960, NRT1.6, AT4G08599, AT5G50460, AT1G56605, EXPA22, AT1G45163, ZFP10, AT1G63850, PGY2, SHOT1, LBD23, TPS04, TRM34, AT5G44830, AT5G10050, PLP1, DRD1, AT1G77640, APC10, AT4G09100, RHS19, AT3G06590, ORP1B,
AT5G50330, AT1G61930, AT5G47510, AT2G06562, AT3G58240, AT1G55550, AT5G44490, AT4G01240, AT4G33150, AT4G14250, AT5G09876, AT5G35680, AT4G10290, AT1G73200, AT3G27800, AT4G06612, AT2G35820, CNGC4, AT2G42420, FUT9, AT5G35460, WOX13, ERA1, AT5G35945, CYP51G2,
CSA1, AT4G12510, AT2G36026, CASP, AT3G27825, MYB94, UGT72E2, DNMT2, AT3G04750, AT4G12915, CYP71A23, AT3G48205, AT3G22220, AGT, AT2G05950, PRPL35, DGK5, CYP71B21, SWP, AT1G54020, AT1G26270, AT2G39210, AT3G54780, AT2G37120, AT3G59340,
AT4G36010, ATM1, AT3G01240, AT5G39000, MAF5, AT5G25960, AT1G28120, AATP1, AT1G48598, AT4G14730, LCR4, AT3G29820, AT1G42470, SKU5, AT4G09060, ADS1, AT4G37220, AT4G16146, AT2G38990, AT4G36960, AT2G47660, PFA-DSP3, AT3G61198, AT4G06744, AT5G28052,
AT3G48460, RUXF, AT4G03720, AT4G33040, RGL1, AT2G02290, AT3G13240, AT1G56660, AT2G17723, AT5G14500, AT5G27345, AT4G15060, AT3G01516, AT1G71690, SERAT2;1, MPK7, CYP707A2, CYP79B3, E12A11, AT5G26890, AT2G19220, AT2G39240, AT5G52680, AT1G31175, IBM1,
SHY2, AT2G07270, UNE1, SAG21, BLOS1, AT5G01250, AT3G42712, AT5G33410, AT1G70430, TINY2, AT5G45510, AT1G49690, WAVE5, AT1G64625, AT3G28350, UGT74D1, ORP2A, REV, AT2G23142, ALDH10A9, AT5G42677, MEE55, AT4G04560, RBP1, AT3G11830,
AT2G04690, AT3G42886, AT1G48490, AT4G03376, AT1G22067, DL1C, PFA-DSP1, ZIP9, AT3G30803, AT2G03330, CYP710A2, AT5G19095, AT1G35320, AT1G18240, AT1G55710, AT3G56408, AGO10, AT5G55660, CYP71B7, AT3G43572, AT5G08315, AT5G03600, AT5G24510, AT1G18340, AT1G06148,
ARF20, AT2G38070, AT5G09755, AT5G27895, AT1G54820, AT5G11000, KTI1, AT1G54280, AT2G01810, AT5G36297, AT4G30170, RHB1A, AT5G66220, AT3G30560, AT3G44370, CLE22, AT4G36770, FLS5, CCP2, AT2G32750, AT2G15318, AT1G10820, CYP86A7, AT5G22150, AT3G28190,
AT1G10000, AT1G70000, AT2G18940, AT5G39245, VPS15, SERK4, AT4G03450, AT1G75860, PDF2, AT5G04680, BGLU18, RAB7A, AT5G06990, AT4G17483, AT2G14600, AT1G11110, AT1G36936, AT2G34820, YUC9, AT3G42922, AT4G02485, AT5G35738, AT3G20590, AT3G30769, RBOHA,
AT1G21140, AT1G19086, LCR19, AT2G45220, RALFL11, AT1G79300, AT3G29797, HTA7, AT1G36360, AT1G57830, NF-YA4, AT1G36485, AT2G10830, AT5G43190, TBL34, ECT9, AT5G49540, PSD3, FRO3, HSFB4, AT5G64420, AT5G14880, AT5G46730, AT5G15320, AT1G29470,
YUC7, AT3G53270, AT5G10960, AT2G36571, AT5G22600, OASC, EXPB1, AT3G44970, MAP1B, AT3G27510, AT5G56350, AT2G37540, AT4G37240, AT1G75600, AT2G03250, GH9B12, AT1G76660, CYP89A9, AT3G47021, MSL10, AT2G36295, AT1G19230, AT3G13350, AT5G37480, AT5G08695,
SUC2, AT1G35570, AT4G21366, AT4G23432, HIR1, AGL79, AT1G76892, AT5G33300, AT1G42460, SCPL12, AT4G29780, AT1G36520, AT5G60805, AT5G60964, AT2G22335, EXPA1, IAA7, BMY2, AT1G11320, CLS, AT3G16680, AT4G29033, AT4G14743, VRN1, MEF29,
AT1G22040, AT5G48980, AT1G64370, UKL5, AT1G52460, AT5G28500, TRP1, AT1G53690, AT5G47180, SD2-5, AT3G24216, AT1G32530, AT3G42083, ROPGEF7, GHS1, AT1G50580, AT3G10900, AT2G16710, WRKY34, ABCB5, WRKY28, AT1G28395, AT1G77820, TCX2, AT5G55580,
PDLP8, ZF14, AT4G19180, AT3G28310, AT3G50990, AT1G53620, AT3G18940, AT2G28690, AT1G03440, AT2G24130, AT3G24460, AT3G32305, DFL1, AT2G05914, AT4G05270, AT5G37040, HOS3-1, AT2G04130, AT5G07225, AT1G21975, TRX5, AT2G23710, AT2G40310, AT2G03010, AT4G21437
